# PARL

Organism: Homo sapiens
Source: miEAA, NPInter mature

microRNAs (4):
hsa-miR-103a-2-5p, hsa-miR-25-3p, hsa-miR-10b-3p, hsa-miR-335-3p
